# PD227516

Organism: Homo sapiens
Source: Probes & Drugs

Targets (11):
- RELA (RELA proto-oncogene, NF-kB subunit): biochemical pActivity 5.56
- KMT2A (lysine methyltransferase 2A): biochemical pActivity 4.9
- MEN1 (menin 1): biochemical pActivity 4.9
- NFKB1 (nuclear factor kappa B subunit 1): biochemical pActivity 5.56
- FTL (ferritin light chain): biochemical pActivity 4.4
- RORC (RAR related orphan receptor C): biochemical pActivity 5.0
- SMN1 (survival of motor neuron 1, telomeric): biochemical pActivity 5.5
- NFKB2 (nuclear factor kappa B subunit 2): biochemical pActivity 5.56
- MAPT (microtubule associated protein tau): biochemical pActivity 4.8
- RAB9A (RAB9A, member RAS oncogene family): biochemical pActivity 5.25
- NPC1 (NPC intracellular cholesterol transporter 1): biochemical pActivity 5.25
